respiratory growth: decreased (ethanol)
Saccharomyces cerevisiae S288C, Saccharomyces Genome Database phenotype annotations

Parent terms: is a respiratory growth: decreased

Genes whose perturbation gives this phenotype (88):
- ACL1 (ribosomal protein chaperone ACL1): null, systematic mutation set, nonfermentable carbon source | elevated temperature (37°C), mutant exhibits a moderate respiratory defect at 37 deg C but respires normally at 30 deg C PMID:26240381
- APL4 (AP-1 complex subunit gamma): null, systematic mutation set, nonfermentable carbon source, mutant exhibits a moderate respiratory defect at both 30 and 37 deg C PMID:26240381
- APM1 (Apm1p): null, systematic mutation set, nonfermentable carbon source | elevated temperature (37°C), mutant exhibits a moderate respiratory defect at 37 deg C but respires normally at 30 deg C PMID:26240381
- ARL3 (Arf family GTPase ARL3): null, systematic mutation set, nonfermentable carbon source | elevated temperature (37°C), mutant exhibits a severe respiratory defect at 37 deg C but respires normally at 30 deg C PMID:26240381
- ARP1 (actin-related protein 1): null, systematic mutation set, nonfermentable carbon source | elevated temperature (37°C), mutant exhibits a severe respiratory defect at 37 deg C but respires normally at 30 deg C PMID:26240381
- BRE2 (Bre2p): null, systematic mutation set, nonfermentable carbon source | elevated temperature (37°C), mutant exhibits a severe respiratory defect at 37 deg C but respires normally at 30 deg C PMID:26240381
- BST1 (Bst1p): null, systematic mutation set, nonfermentable carbon source, mutant exhibits a moderate respiratory defect at both 30 and 37 deg C PMID:26240381
- CTF4 (chromatin-binding protein CTF4): null, systematic mutation set, nonfermentable carbon source, mutant exhibits a moderate respiratory defect at both 30 and 37 deg C PMID:26240381
- CYR1 (adenylate cyclase): conditional, classical genetics, nonfermentable carbon source | permissive temperature (26°C), slight decrease PMID:2157625; conditional, classical genetics, nonfermentable carbon source | permissive temperature (26°C) PMID:2157625
- DFG16 (Dfg16p): null, systematic mutation set, nonfermentable carbon source | elevated temperature (37°C), mutant exhibits a severe respiratory defect at 37 deg C but respires normally at 30 deg C PMID:26240381
- DFG5 (putative mannan endo-1,6-alpha-mannosidase): null, systematic mutation set, nonfermentable carbon source, mutant exhibits a moderate respiratory defect at both 30 and 37 deg C PMID:26240381
- DID2 (Did2p): null, systematic mutation set, nonfermentable carbon source | elevated temperature (37°C), mutant exhibits a severe respiratory defect at 37 deg C but respires normally at 30 deg C PMID:26240381
- DIT1 (Dit1p): null, systematic mutation set, nonfermentable carbon source | elevated temperature (37°C), mutant exhibits a severe respiratory defect at 37 deg C but respires normally at 30 deg C PMID:26240381
- DOA1 (Doa1p): null, systematic mutation set, nonfermentable carbon source | elevated temperature (37°C), mutant exhibits a severe respiratory defect at 37 deg C but respires normally at 30 deg C PMID:26240381
- DUF1 (Duf1p): null, systematic mutation set, nonfermentable carbon source | elevated temperature (37°C), mutant exhibits a severe respiratory defect at 37 deg C and a moderate defect at 30 deg C PMID:26240381
- EAP1 (Eap1p): null, systematic mutation set, nonfermentable carbon source | elevated temperature (37°C), mutant exhibits a severe respiratory defect at 37 deg C but respires normally at 30 deg C PMID:26240381
- ELP3 (Elongator subunit ELP3): null, systematic mutation set, nonfermentable carbon source | elevated temperature (37°C), mutant exhibits a severe respiratory defect at 37 deg C but respires normally at 30 deg C PMID:26240381
- FOL3 (dihydrofolate synthase): null, classical genetics, assayed on folinic acid supplemented medium, very slow growth PMID:10799479
- FSH1 (putative serine hydrolase): null, systematic mutation set, nonfermentable carbon source, mutant exhibits a moderate respiratory defect at both 30 and 37 deg C PMID:26240381
- GCR2 (Gcr2p): null, systematic mutation set, nonfermentable carbon source | elevated temperature (37°C), mutant exhibits a severe respiratory defect at 37 deg C and a moderate defect at 30 deg C PMID:26240381
- HTZ1 (histone H2AZ): null, systematic mutation set, nonfermentable carbon source | elevated temperature (37°C), mutant exhibits a moderate respiratory defect at 37 deg C but respires normally at 30 deg C PMID:26240381
- IES2 (Ies2p): null, systematic mutation set, nonfermentable carbon source | elevated temperature (37°C), mutant exhibits a severe respiratory defect at 37 deg C but respires normally at 30 deg C PMID:26240381
- IRC25 (Irc25p): null, systematic mutation set, nonfermentable carbon source | elevated temperature (37°C), mutant exhibits a moderate respiratory defect at 37 deg C but respires normally at 30 deg C PMID:26240381
- KTI12 (Kti12p): null, systematic mutation set, nonfermentable carbon source | elevated temperature (37°C), mutant exhibits a severe respiratory defect at 37 deg C but respires normally at 30 deg C PMID:26240381
- LDB16 (Ldb16p): null, systematic mutation set, nonfermentable carbon source | elevated temperature (37°C), mutant exhibits a severe respiratory defect at 37 deg C but respires normally at 30 deg C PMID:26240381
- LDB19 (Ldb19p): null, systematic mutation set, nonfermentable carbon source | elevated temperature (37°C), mutant exhibits a severe respiratory defect at 37 deg C and a moderate defect at 30 deg C PMID:26240381
- MAK31 (Mak31p): null, systematic mutation set, nonfermentable carbon source, mutant exhibits a moderate respiratory defect at both 30 and 37 deg C PMID:26240381
- MED2 (Med2p): null, systematic mutation set, nonfermentable carbon source, mutant exhibits a severe respiratory defect at both 30 and 37 deg C PMID:26240381
- MIP1 (DNA-directed DNA polymerase gamma MIP1): reduction of function, classical genetics, nonfermentable carbon source, similar phenotype observed for mip1-I334H (human R386H), mip1-R467W (human R574W), and mip1-P513R (h PMID:20883824
- MIT1 (Mit1p): null, systematic mutation set, nonfermentable carbon source | elevated temperature (37°C), mutant exhibits a severe respiratory defect at 37 deg C and a moderate defect at 30 deg C PMID:26240381
- MMS22 (Mms22p): null, systematic mutation set, nonfermentable carbon source | elevated temperature (37°C), mutant exhibits a severe respiratory defect at 37 deg C and a moderate defect at 30 deg C PMID:26240381
- MNN11 (alpha-1,6-mannosyltransferase): null, systematic mutation set, nonfermentable carbon source | elevated temperature (37°C), mutant exhibits a severe respiratory defect at 37 deg C and a moderate defect at 30 deg C PMID:26240381
- MTQ2 (S-adenosylmethionine-dependent methyltransferase): null, systematic mutation set, nonfermentable carbon source | elevated temperature (37°C), mutant exhibits a moderate respiratory defect at 37 deg C but respires normally at 30 deg C PMID:26240381
- NCS2 (Ncs2p): null, systematic mutation set, nonfermentable carbon source | elevated temperature (37°C), mutant exhibits a severe respiratory defect at 37 deg C but respires normally at 30 deg C PMID:26240381
- NCS6 (Ncs6p): null, systematic mutation set, nonfermentable carbon source | elevated temperature (37°C), mutant exhibits a severe respiratory defect at 37 deg C but respires normally at 30 deg C PMID:26240381
- NFG1 (Nfg1p): null, systematic mutation set, nonfermentable carbon source | elevated temperature (37°C), mutant exhibits a severe respiratory defect at 37 deg C but respires normally at 30 deg C PMID:26240381
- OST4 (olichyl-diphosphooligosaccharide--protein glycotransferase OST4): null, systematic mutation set, nonfermentable carbon source | elevated temperature (37°C), mutant exhibits a severe respiratory defect at 37 deg C but respires normally at 30 deg C PMID:26240381
- PAT1 (deadenylation-dependent mRNA-decapping factor PAT1): null, systematic mutation set, nonfermentable carbon source | elevated temperature (37°C), mutant exhibits a moderate respiratory defect at 37 deg C but respires normally at 30 deg C PMID:26240381
- PCK1 (phosphoenolpyruvate carboxykinase PCK1): null, systematic mutation set, nonfermentable carbon source, mutant exhibits a moderate respiratory defect at both 30 and 37 deg C PMID:26240381
- PEX3 (Pex3p): null, classical genetics PMID:27392156
- PRO2 (glutamate-5-semialdehyde dehydrogenase): null, systematic mutation set, nonfermentable carbon source | elevated temperature (37°C), mutant exhibits a severe respiratory defect at 37 deg C but respires normally at 30 deg C PMID:26240381
- PUF3 (mRNA-binding protein PUF3): null, classical genetics PMID:20661438
- PXP1 (putative indolepyruvate decarboxylase family protein): null, classical genetics PMID:27392156; overexpression, classical genetics, overexpression of GFP fusion construct with ADH1 promoter PMID:27392156
- PXP2 (Pxp2p): null, classical genetics PMID:27392156; overexpression, classical genetics, overexpression of GFP fusion construct with ADH1 promoter PMID:27392156
- RAI1 (decapping nuclease): null, classical genetics, nonfermentable carbon source PMID:33139726
- RAS2 (Ras family GTPase RAS2): null, classical genetics, nonfermentable carbon source, doubling time increased at 21 deg C and 30 deg C, while null fails to grow at 37 deg C; growth also  PMID:3889915; null, classical genetics, nonfermentable carbon source PMID:2157625
- REI1 (Rei1p): null, systematic mutation set, nonfermentable carbon source PMID:26240381
- RIM13 (Rim13p): null, systematic mutation set, nonfermentable carbon source | elevated temperature (37°C), mutant exhibits a moderate respiratory defect at 37 deg C but respires normally at 30 deg C PMID:26240381
- RIM8 (Rim8p): null, systematic mutation set, nonfermentable carbon source | elevated temperature (37°C), mutant exhibits a severe respiratory defect at 37 deg C but respires normally at 30 deg C PMID:26240381
- RPL13B (60S ribosomal protein eL13 RPL13B): null, systematic mutation set, nonfermentable carbon source, mutant exhibits a moderate respiratory defect at both 30 and 37 deg C PMID:26240381
- RPL14A (60S ribosomal protein eL14 RPL14A): null, systematic mutation set, nonfermentable carbon source | elevated temperature (37°C), mutant exhibits a severe respiratory defect at 37 deg C and a moderate defect at 30 deg C PMID:26240381
- RPL39 (60S ribosomal protein eL39 RPL39): null, systematic mutation set, nonfermentable carbon source, mutant exhibits a moderate respiratory defect at both 30 and 37 deg C PMID:26240381
- RPL43A (60S ribosomal protein eL43 RPL43A): null, systematic mutation set, nonfermentable carbon source | elevated temperature (37°C), mutant exhibits a severe respiratory defect at 37 deg C but respires normally at 30 deg C PMID:26240381
- RPS27B (40S ribosomal protein eS27 RPS27B): null, systematic mutation set, nonfermentable carbon source, mutant exhibits a moderate respiratory defect at both 30 and 37 deg C PMID:26240381
- RTN2 (Rtn2p): null, systematic mutation set, nonfermentable carbon source, mutant exhibits a moderate respiratory defect at both 30 and 37 deg C PMID:26240381
- RTT109 (H3 histone acetyltransferase RTT109): null, systematic mutation set, nonfermentable carbon source | elevated temperature (37°C), mutant exhibits a severe respiratory defect at 37 deg C and a moderate defect at 30 deg C PMID:26240381
- RXT2 (Rxt2p): null, systematic mutation set, nonfermentable carbon source, mutant exhibits a moderate respiratory defect at both 30 and 37 deg C PMID:26240381
- SEM1 (proteasome regulatory particle lid subunit SEM1): null, systematic mutation set, nonfermentable carbon source | elevated temperature (37°C), mutant exhibits a severe respiratory defect at 37 deg C but respires normally at 30 deg C PMID:26240381
- SEN1 (DNA/RNA helicase SEN1): unspecified, classical genetics, nonfermentable carbon source PMID:27718307
- SKI8 (SKI complex subunit WD repeat protein SKI8): null, systematic mutation set, nonfermentable carbon source | elevated temperature (37°C), mutant exhibits a moderate respiratory defect at 37 deg C but respires normally at 30 deg C PMID:26240381
- SKY1 (serine/threonine protein kinase SKY1): null, systematic mutation set, nonfermentable carbon source, mutant exhibits a moderate respiratory defect at both 30 and 37 deg C PMID:26240381
- SPT21 (Spt21p): null, systematic mutation set, nonfermentable carbon source | elevated temperature (37°C), mutant exhibits a severe respiratory defect at 37 deg C and a moderate defect at 30 deg C PMID:26240381
- SPT8 (SAGA complex subunit SPT8): null, systematic mutation set, nonfermentable carbon source, mutant exhibits a moderate respiratory defect at both 30 and 37 deg C PMID:26240381
- SRB5 (Srb5p): null, systematic mutation set, nonfermentable carbon source | elevated temperature (37°C), mutant exhibits a severe respiratory defect at 37 deg C and a moderate defect at 30 deg C PMID:26240381
- SSN2 (Ssn2p): null, systematic mutation set, nonfermentable carbon source, mutant exhibits a moderate respiratory defect at both 30 and 37 deg C PMID:26240381
- SYM1 (ethanol metabolism protein): null, classical genetics, nonfermentable carbon source | elevated temperature (37°C) PMID:20042463
- TED1 (Ted1p): null, systematic mutation set, nonfermentable carbon source | elevated temperature (37°C), mutant exhibits a severe respiratory defect at 37 deg C and a moderate defect at 30 deg C PMID:26240381
- TOG1 (Tog1p): null, classical genetics, nonfermentable carbon source PMID:24998441
- TPS1 (alpha,alpha-trehalose-phosphate synthase (UDP-forming) TPS1): null, systematic mutation set, nonfermentable carbon source | elevated temperature (37°C), mutant exhibits a severe respiratory defect at 37 deg C but respires normally at 30 deg C PMID:26240381
- TPS2 (trehalose-phosphatase TPS2): null, systematic mutation set, nonfermentable carbon source PMID:26240381
- TRM9 (tRNA (carboxymethyluridine(34)-5-O)-methyltransferase): null, systematic mutation set, nonfermentable carbon source | elevated temperature (37°C), mutant exhibits a moderate respiratory defect at 37 deg C but respires normally at 30 deg C PMID:26240381
- UBA4 (Uba4p): null, systematic mutation set, nonfermentable carbon source | elevated temperature (37°C), mutant exhibits a severe respiratory defect at 37 deg C but respires normally at 30 deg C PMID:26240381
- UBX2 (Ubx2p): null, systematic mutation set, nonfermentable carbon source | elevated temperature (37°C), mutant exhibits a severe respiratory defect at 37 deg C but respires normally at 30 deg C PMID:26240381
- UTR4 (putative acireductone synthase UTR4): null, systematic mutation set, nonfermentable carbon source | elevated temperature (37°C), mutant exhibits a severe respiratory defect at 37 deg C but respires normally at 30 deg C PMID:26240381
- VAM10 (Vam10p): null, systematic mutation set, nonfermentable carbon source | elevated temperature (37°C), mutant exhibits a severe respiratory defect at 37 deg C but respires normally at 30 deg C PMID:26240381
- VAM3 (SNAP receptor VAM3): null, systematic mutation set, nonfermentable carbon source | elevated temperature (37°C), mutant exhibits a severe respiratory defect at 37 deg C but respires normally at 30 deg C PMID:26240381
- VAM7 (Vam7p): null, systematic mutation set, nonfermentable carbon source | elevated temperature (37°C), mutant exhibits a severe respiratory defect at 37 deg C but respires normally at 30 deg C PMID:26240381
- VMA2 (H(+)-transporting V1 sector ATPase subunit B): null, classical genetics, pH 7.5 PMID:24860096
- VPS35 (retromer subunit VPS35): null, classical genetics PMID:24740878
- YBL036C (pyridoxal phosphate homeostasis protein): null, classical genetics, nonfermentable carbon source PMID:30668673
- YHI9 (Yhi9p): null, systematic mutation set, nonfermentable carbon source, mutant exhibits a severe respiratory defect at both 30 and 37 deg C PMID:26240381
- YHL012W (UTP--glucose-1-phosphate uridylyltransferase): null, systematic mutation set, nonfermentable carbon source | elevated temperature (37°C), mutant exhibits a moderate respiratory defect at 37 deg C but respires normally at 30 deg C PMID:26240381
- YNK1 (nucleoside diphosphate kinase): null, systematic mutation set, nonfermentable carbon source | elevated temperature (37°C), mutant exhibits a moderate respiratory defect at 37 deg C but respires normally at 30 deg C PMID:26240381
- YNL320W (uncharacterized protein): null, systematic mutation set, nonfermentable carbon source | elevated temperature (37°C), mutant exhibits a moderate respiratory defect at 37 deg C but respires normally at 30 deg C PMID:26240381
- YPR1 (trifunctional aldehyde reductase/carbonyl reductase (NADPH)/glucose 1-dehydrogenase (NADP(+)) YPR1): null, systematic mutation set, nonfermentable carbon source | elevated temperature (37°C), mutant exhibits a severe respiratory defect at 37 deg C but respires normally at 30 deg C PMID:26240381
- YPS7 (putative aspartic endopeptidase): null, systematic mutation set, nonfermentable carbon source | elevated temperature (37°C), mutant exhibits a severe respiratory defect at 37 deg C and a moderate defect at 30 deg C PMID:26240381
- YVH1 (tyrosine protein phosphatase YVH1): null, systematic mutation set, nonfermentable carbon source, mutant exhibits a moderate respiratory defect at both 30 and 37 deg C PMID:26240381
- ZNF1 (DNA-binding domain containing protein): null, classical genetics, nonfermentable carbon source PMID:25673751
